FEBUXOSTAT
Homo sapiens, DGIdb

Targets (12):
- AOX1 (aldehyde oxidase 1): PharmGKB
- AR (androgen receptor): DTC
- UGT1A1 (UDP glucuronosyltransferase family 1 member A1): PharmGKB
- UGT1A10 (UDP glucuronosyltransferase family 1 member A10): PharmGKB
- UGT1A3 (UDP glucuronosyltransferase family 1 member A3): PharmGKB
- UGT1A4 (UDP glucuronosyltransferase family 1 member A4): PharmGKB
- UGT1A5 (UDP glucuronosyltransferase family 1 member A5): PharmGKB
- UGT1A6 (UDP glucuronosyltransferase family 1 member A6): PharmGKB
- UGT1A7 (UDP glucuronosyltransferase family 1 member A7): PharmGKB
- UGT1A8 (UDP glucuronosyltransferase family 1 member A8): PharmGKB
- UGT1A9 (UDP glucuronosyltransferase family 1 member A9): PharmGKB
- XDH (xanthine dehydrogenase): inhibitor; ChEMBL, GuideToPharmacology, PharmGKB, TEND, TTD, TdgClinicalTrial
